Organism: Mus musculus
Source: miEAA, GO Annotations indirect mature

microRNAs (19):
- mmu-miR-181c-5p
- mmu-miR-185-5p
- mmu-miR-181a-5p
- mmu-miR-466f-3p
- mmu-miR-543-3p
- mmu-miR-466i-3p
- mmu-miR-690
- mmu-miR-362-3p
- mmu-miR-181b-5p
- mmu-miR-324-3p
- mmu-miR-377-3p
- mmu-miR-680
- mmu-miR-9-5p
- mmu-miR-203-5p
- mmu-miR-434-3p
- mmu-miR-181d-5p
- mmu-miR-200a-3p
- mmu-miR-329-3p
- mmu-miR-136-5p

microRNA set: glial cell fate determination (GO:0007403)
